Gene set: Mycobacterium Chelonae
Species: Homo sapiens
Database: Enrichr library Rare Diseases AutoRIF ARCHS4 Predictions
Set type: genes associated with a disease
Resource: https://amp.pharm.mssm.edu/geneshot/

Genes (200):
ABTB1, ACSL1, ADA2, ADAM8, ADCY7, ADGRE2, ADGRE5, ALOX5, AMPD3, AOAH, AP5B1, APBB1IP, APOBR, AQP9, ARAP1, ARHGAP27, ARHGAP30, ARRB2, BCL3, BCL6, C1QC, C3AR1, C5AR1, CCR1, CCR5,
CD14, CD163, CD300LB, CD302, CD4, CD53, CD68, CEBPB, CHST11, CHST15, CLEC4E, CLEC7A, CSF1R, CSF2RB, CTSH, CTSS, CTSZ, CYBA, CYBB, CYP27A1, CYTH1, CYTH4, DHX58, DOCK2, DOK3,
EFHD2, EHBP1L1, EHD1, ELF4, ELL, EMILIN2, EVI2B, FCER1G, FCGR2B, FCGR2C, FCGRT, FERMT3, FGL2, FGR, FMNL1, GBP2, GLT1D1, GMIP, GNAI2, GPR84, GPSM3, GRK2, GRN, HCK, HCLS1,
HK3, HLA-A, HLA-B, HLA-E, ICAM1, IFI30, IFNGR2, IGSF6, IL10RA, IL17RA, IL6R, IRF1, IRF5, ITGAM, ITGAX, KLF13, LAPTM5, LCP1, LCP2, LGALS9, LILRA6, LILRB1, LILRB2, LILRB3, LILRB4,
LITAF, LRRC25, LSP1, LYN, MAN2B1, MGAT1, MPEG1, MX2, MYO1F, MYO1G, MYO9B, NADK, NCF1, NCF1B, NCF1C, NCF2, NCF4, NCKAP1L, NFAM1, NFKB2, NINJ1, NLRC4, NOD2, NPL, OGFR,
OGFRL1, OSCAR, PARP10, PIK3AP1, PIK3R5, PILRA, PLAUR, PLBD1, PLCB2, PLEKHO1, PLEKHO2, PPM1M, PPP1R18, PRKCD, PSAP, PTAFR, PTPN6, PTPRE, PTPRJ, RAPGEF1, RASSF2, RASSF5, RELB, RELT, RHOG,
RIN3, RNF149, RNF19B, RPS6KA1, RXRA, SAMHD1, SBNO2, SECTM1, SH3BP1, SIGLEC1, SIGLEC14, SIGLEC9, SIRPA, SIRPB1, SIRPB2, SLC11A1, SLC15A3, SLC43A2, SMAP2, SPI1, SQOR, STAT6, STK40, STX11, STXBP2,
TAP1, TBXAS1, TCIRG1, THEMIS2, TLR1, TLR2, TLR4, TLR8, TMEM127, TNFAIP2, TNFRSF14, TNFRSF1B, TNFSF13, TNIP1, TOM1, TRIM25, TYMP, TYROBP, UNC93B1, VASP, VAV1, VSIR, WAS, WIPF1, ZC3H12A
